Organism: Homo sapiens
Source: GTRD 20.06 (part 1 of 4)
Method: at least one ChIP-seq meta-cluster of the factor in the promoter, -1000 to +100 bp from the transcription start site

Bound genes (11902):
A1BG, A2M, A2M-AS1, AAAS, AACS, AADAT, AAGAB, AAK1, AAMDC, AAMP, AAR2, AARS1, AARS2, AASDH, AASDHPPT, AASS, AATF, ABAT, ABCA11P, ABCA17P, ABCA3, ABCA4, ABCA5, ABCA6, ABCA7,
ABCB10, ABCB6, ABCB7, ABCB8, ABCB9, ABCC10, ABCC11, ABCC2, ABCC3, ABCC5, ABCC8, ABCD1, ABCD3, ABCD4, ABCE1, ABCF1, ABCF2, ABCF3, ABCG1, ABHD1, ABHD10, ABHD11, ABHD12, ABHD13, ABHD14A,
ABHD16A, ABHD17B, ABHD2, ABHD5, ABHD6, ABHD8, ABI1, ABI2, ABITRAM, ABL1, ABLIM2, ABRAXAS1, ABRAXAS2, ABT1, ABTB1, ABTB2, AC002128.2, AC002480.4, AC003991.1, AC004156.1, AC004231.3, AC004233.1, AC004233.2, AC004233.3, AC004584.3,
AC004702.1, AC004771.3, AC004803.1, AC004825.2, AC004832.4, AC004839.2, AC004895.1, AC004908.2, AC005225.2, AC005229.4, AC005280.1, AC005332.4, AC005339.1, AC005379.1, AC005392.1, AC005486.1, AC005520.5, AC005523.1, AC005632.3, AC005828.3, AC005828.4, AC005920.1, AC006213.2, AC006449.6, AC006460.1,
AC006483.2, AC006547.2, AC006946.3, AC007029.1, AC007249.1, AC007250.1, AC007637.1, AC007663.3, AC007834.1, AC007881.3, AC007950.2, AC007952.4, AC007998.4, AC008063.2, AC008115.1, AC008264.2, AC008280.3, AC008406.3, AC008443.3, AC008572.1, AC008592.2, AC008608.2, AC008622.2, AC008641.1, AC008667.4,
AC008686.1, AC008734.2, AC008735.2, AC008738.3, AC008750.5, AC008763.1, AC008764.6, AC008875.1, AC008897.2, AC009133.4, AC009309.1, AC009403.2, AC009509.2, AC009560.1, AC009570.1, AC009812.1, AC009961.1, AC010198.1, AC010205.1, AC010271.2, AC010319.3, AC010333.3, AC010336.1, AC010336.2, AC010487.3,
AC010504.1, AC010654.1, AC010737.1, AC010761.2, AC010907.2, AC010913.1, AC010976.1, AC010997.3, AC011445.2, AC011462.2, AC012065.1, AC012313.7, AC012313.9, AC012358.3, AC012409.1, AC012485.1, AC012506.2, AC012615.1, AC012676.3, AC013394.1, AC013403.2, AC013472.2, AC013546.1, AC013565.3, AC013652.2,
AC015802.1, AC015802.4, AC015802.5, AC015813.1, AC015849.2, AC015908.4, AC015912.3, AC015936.2, AC016257.1, AC016405.2, AC016738.1, AC016773.1, AC016831.1, AC016876.3, AC017083.1, AC018521.4, AC018521.6, AC018653.1, AC018761.2, AC019131.1, AC019197.1, AC019254.1, AC020558.1, AC020659.2, AC020765.2,
AC020910.5, AC020922.4, AC020931.1, AC020978.4, AC021016.3, AC021594.2, AC022007.1, AC022098.2, AC022098.4, AC022146.2, AC022364.1, AC022400.4, AC022509.4, AC022784.6, AC023347.1, AC023509.3, AC023906.3, AC024267.6, AC024575.1, AC025165.4, AC025766.1, AC026191.1, AC026202.2, AC026347.1, AC026458.2,
AC026471.1, AC026691.1, AC027279.2, AC027644.3, AC027682.4, AC027682.6, AC027801.1, AC034102.3, AC040170.1, AC040904.1, AC040914.1, AC044849.1, AC051619.6, AC053503.5, AC055717.2, AC064801.1, AC067750.1, AC067930.1, AC068205.2, AC068418.1, AC068473.5, AC068580.1, AC068675.1, AC068724.1, AC068790.3,
AC068831.6, AC068880.3, AC069120.1, AC069148.1, AC069185.1, AC069209.1, AC069213.1, AC073046.1, AC073263.2, AC073283.2, AC073333.1, AC073508.3, AC073842.1, AC073842.2, AC073957.1, AC074032.1, AC074044.1, AC074286.1, AC074327.1, AC078802.1, AC078846.1, AC078850.2, AC079305.1, AC079305.3, AC079322.1,
AC079447.1, AC079801.1, AC080013.5, AC082651.4, AC083843.2, AC083880.1, AC084018.1, AC084018.2, AC084036.1, AC084125.1, AC084346.1, AC084398.2, AC084864.1, AC084871.1, AC087190.2, AC087239.1, AC087276.2, AC087289.2, AC087311.2, AC087362.1, AC087388.1, AC087518.1, AC087521.3, AC087623.2, AC087623.3,
AC090360.1, AC090527.3, AC090607.5, AC090912.1, AC090948.2, AC091133.3, AC091212.1, AC091271.1, AC091493.1, AC092067.1, AC092143.2, AC092279.1, AC092295.1, AC092336.1, AC092431.1, AC092468.1, AC092484.1, AC092567.1, AC092720.1, AC092941.2, AC092944.1, AC092953.2, AC093503.1, AC093512.1, AC093627.3,
AC093677.2, AC093702.1, AC093766.1, AC093904.1, AC093911.1, AC095057.2, AC096920.1, AC098479.1, AC098934.4, AC099343.2, AC099541.1, AC100778.3, AC100801.1, AC100830.2, AC100835.1, AC100847.1, AC103591.3, AC103843.1, AC103876.1, AC103952.1, AC103987.2, AC104123.1, AC104187.1, AC104389.2, AC104461.1,
AC104506.1, AC104534.1, AC104564.3, AC104662.2, AC104695.4, AC104984.1, AC105137.2, AC106028.2, AC107294.1, AC107308.1, AC108449.2, AC109460.4, AC109464.2, AC110285.6, AC110769.2, AC111149.2, AC112220.2, AC112236.2, AC113331.1, AC114271.1, AC114401.1, AC114489.1, AC114730.2, AC114956.1, AC114956.3,
AC116021.1, AC116025.2, AC116036.2, AC117394.2, AC118553.1, AC119677.1, AC120498.9, AC123595.1, AC123595.2, AC123768.2, AC123912.2, AC124045.1, AC124067.4, AC124276.1, AC125494.1, AC125494.3, AC125603.3, AC125611.3, AC126763.1, AC127002.2, AC127024.4, AC128709.3, AC130343.2, AC132872.1, AC133550.2,
AC133552.5, AC133919.2, AC134349.1, AC134682.1, AC134772.1, AC135050.5, AC135178.4, AC135279.4, AC137579.1, AC137590.2, AC137630.3, AC137834.2, AC138393.3, AC139149.1, AC139530.1, AC139718.2, AC139887.1, AC142472.1, AC145207.2, AC145207.7, AC145285.3, AC211476.2, AC233992.1, AC233992.3, AC243585.2,
AC245014.3, AC245052.1, AC254629.1, AC254633.1, ACAA1, ACACB, ACAD10, ACAD8, ACADM, ACADS, ACADSB, ACADVL, ACAP2, ACAP3, ACAT1, ACBD3, ACBD4, ACBD5, ACD, ACER2, ACIN1, ACKR1, ACKR3, ACLY, ACOT1,
ACOT13, ACOT2, ACOT7, ACOT8, ACOX1, ACOX2, ACOX3, ACP1, ACP2, ACP6, ACRBP, ACSF2, ACSF3, ACSL3, ACSL5, ACSL6, ACSL6-AS1, ACSM3, ACSM4, ACSM5, ACSS1, ACSS2, ACTB, ACTG1, ACTG1P25,
ACTL6A, ACTMAP, ACTN1, ACTN1-DT, ACTN3, ACTN4, ACTR1B, ACTR2, ACTR3, ACTR3B, ACTR3C, ACTR5, ACTR6, ACVR1, ACVR2A, ACVR2B-AS1, ACY1, ACYP1, ACYP2, AD000671.3, ADAM11, ADAM15, ADAM17, ADAM22, ADAM28,
ADAM9, ADAMTS1, ADAMTS10, ADAMTS3, ADAMTS5, ADAMTS9, ADAP1, ADAP2, ADAR, ADARB1, ADAT1, ADAT2, ADAT3, ADCK1, ADCK2, ADCK5, ADCY10, ADCY6, ADCY6-DT, ADCY7, ADD1, ADD2, ADD3, ADGRA3, ADGRE3,
ADGRE5, ADGRF3, ADGRG3, ADGRG7, ADGRL1, ADGRL1-AS1, ADH4, ADH5, ADH6, ADHFE1, ADI1, ADIPOR1, ADIPOR2, ADK, ADM2, ADNP, ADNP-AS1, ADNP2, ADO, ADPGK, ADPRHL1, ADPRM, ADPRS, ADRA1D, ADRA2C,
ADRM1, ADSL, ADSS1, ADTRP, AEBP1, AEBP2, AEN, AF107885.2, AF111167.1, AF213884.3, AF241728.1, AF287957.1, AFAP1L1, AFDN, AFF1, AFF4, AFF4-DT, AFG2B, AFG3L2, AFMID, AFP, AGA, AGAP1, AGAP1-IT1, AGAP3,
AGBL2, AGBL3, AGBL5, AGBL5-AS1, AGER, AGFG1, AGFG2, AGGF1, AGK, AGK-DT, AGL, AGMAT, AGO1, AGO2, AGO3, AGPAT1, AGPAT3, AGPAT5, AGPS, AGPS-DT, AGRN, AGTPBP1, AGTRAP, AGXT, AHCTF1,
AHCY, AHCYL1, AHCYL2, AHDC1, AHI1, AHNAK, AHR, AHSA1, AHSA2P, AHSG, AHSP, AIDA, AIF1L, AIFM1, AIFM2, AIFM3, AIG1, AIM2, AIMP2, AIP, AIRIM, AJAP1, AJUBA, AK1, AK2,
AK3, AK4, AK9, AKAP1, AKAP1-DT, AKAP10, AKAP17A, AKAP3, AKAP5, AKAP8, AKAP8L, AKAP9, AKIRIN1, AKIRIN2, AKNAD1, AKR1C1, AKR1C3, AKR7A2, AKT1, AKT1S1, AKT2, AKTIP, AL008635.1, AL008636.1, AL008729.2,
AL020996.1, AL020997.2, AL021878.2, AL022157.1, AL023693.1, AL023803.3, AL023806.1, AL031123.2, AL031274.1, AL031432.3, AL031600.2, AL031665.2, AL031848.2, AL033384.1, AL033528.2, AL034349.1, AL034397.2, AL034428.1, AL034548.1, AL035420.3, AL049597.2, AL049775.2, AL049780.2, AL049796.1, AL050320.1,
AL078645.1, AL080276.2, AL109614.1, AL109811.4, AL117332.1, AL117335.1, AL118558.3, AL121906.1, AL132857.1, AL132989.1, AL133343.1, AL133410.1, AL133410.2, AL133551.1, AL135905.1, AL136141.1, AL136172.1, AL137009.1, AL137060.3, AL137802.2, AL137856.1, AL138762.1, AL138767.1, AL138831.1, AL138831.2,
AL138885.2, AL138963.1, AL139035.1, AL139099.4, AL139246.4, AL139246.5, AL139286.2, AL139316.1, AL139420.2, AL157400.3, AL157400.5, AL157813.1, AL157831.2, AL157871.2, AL158152.2, AL158211.3, AL158832.1, AL158835.2, AL158847.1, AL160035.1, AL160290.1, AL160291.1, AL160313.1, AL161729.1, AL161937.1,
AL162231.2, AL162258.2, AL162311.3, AL163953.1, AL353622.2, AL353651.1, AL353708.1, AL353708.3, AL353771.1, AL353801.3, AL354707.1, AL354861.3, AL354892.1, AL355075.3, AL355297.2, AL355303.1, AL355310.1, AL355803.1, AL355922.4, AL356017.1, AL356309.1, AL356310.1, AL356488.2, AL356652.1, AL357033.3,
AL357054.4, AL357078.1, AL357314.1, AL358115.1, AL358613.2, AL358790.1, AL358933.1, AL359182.1, AL359710.1, AL359711.2, AL359878.1, AL360012.1, AL365436.2, AL390294.1, AL391262.1, AL392086.1, AL442128.2, AL449266.1, AL450469.1, AL451085.1, AL512604.3, AL513165.1, AL513314.1, AL590714.1, AL590787.1,
AL590867.1, AL592295.4, AL592431.2, AL596094.1, AL606468.1, AL627171.1, AL662844.4, AL670729.2, AL691482.3, AL713965.1, AL731577.1, AL807752.5, ALAD, ALAS1, ALB, ALCAM, ALDH1A2, ALDH1B1, ALDH1L1-AS1, ALDH1L1-AS2, ALDH2, ALDH3A1, ALDH3A2, ALDH4A1, ALDH5A1,
ALDH6A1, ALDH9A1, ALDOA, ALDOC, ALG1, ALG10, ALG10B, ALG11, ALG13, ALG14, ALG1L1P, ALG1L5P, ALG2, ALG3, ALG5, ALG6, ALG8, ALKBH3, ALKBH3-AS1, ALKBH4, ALKBH7, ALKBH8, ALMS1, ALOXE3, ALPK1,
ALPL, ALS2, ALYREF, AMACR, AMANZI, AMBP, AMD1, AMDHD1, AMDHD2, AMER3, AMFR, AMHR2, AMN, AMN1, AMN1-AS1, AMOTL2, AMPD3, AMT, AMZ2, AMZ2P1, ANAPC1, ANAPC10, ANAPC11, ANAPC13, ANAPC15,
ANAPC16, ANAPC2, ANAPC4, ANAPC5, ANAPC7, ANG, ANGEL1, ANGEL2, ANGPTL1, ANGPTL4, ANGPTL8, ANK1, ANKAR, ANKEF1, ANKFY1, ANKH, ANKHD1, ANKHD1-DT, ANKHD1-EIF4EBP3, ANKIB1, ANKLE2, ANKMY1, ANKMY2, ANKRD1, ANKRD10,
ANKRD11, ANKRD12, ANKRD13A, ANKRD13B, ANKRD13C, ANKRD13C-DT, ANKRD13D, ANKRD16, ANKRD17, ANKRD23, ANKRD26, ANKRD28, ANKRD31, ANKRD36, ANKRD36B, ANKRD39, ANKRD40, ANKRD42, ANKRD42-DT, ANKRD46, ANKRD50, ANKRD53, ANKRD54, ANKRD6, ANKS1A,
ANKS1B, ANKS6, ANKZF1, ANLN, ANO10, ANO6, ANO7, ANO8, ANP32A, ANP32B, ANP32E, ANPEP, ANTKMT, ANTXR1, ANTXR2, ANXA1, ANXA11, ANXA2, ANXA2R, ANXA2R-AS1, ANXA4, ANXA5, ANXA6, ANXA7, ANXA9,
AOC1, AOC4P, AOPEP, AOX2P, AP000347.2, AP000355.1, AP000474.1, AP000692.2, AP000769.2, AP000781.1, AP000892.1, AP000915.1, AP000936.1, AP000944.1, AP001062.2, AP001107.2, AP001107.3, AP001160.2, AP001160.3, AP001267.1, AP001267.2, AP001267.4, AP001363.2, AP001432.1, AP001437.1,
AP001496.1, AP001619.1, AP001893.3, AP002478.2, AP003068.1, AP003119.3, AP003306.1, AP003419.2, AP003419.3, AP003498.1, AP004609.3, AP005329.3, AP006621.1, AP007216.2, AP1AR, AP1B1, AP1G1, AP1G2, AP1M1, AP1M2, AP1S1, AP1S2, AP2A1, AP2A2, AP2B1,
AP2M1, AP2S1, AP3B1, AP3B2, AP3D1, AP3M2, AP3S1, AP3S2, AP4B1, AP4E1, AP4S1, AP5B1, AP5M1, AP5S1, APAF1, APBA3, APC, APC2, APCDD1, APEX1, APEX2, APH1A, API5, APIP, APLF,
APLP2, APMAP, APOA1, APOA2, APOB, APOBEC3C, APOBEC3D, APOC1, APOC2, APOC3, APOD, APOE, APOH, APOL1, APOL6, APOLD1, APP, APP-DT, APPBP2, APPL1, APRT, APTR, APTX, AQP10, AQP3,
AQP7, AQP8, AQR, ARAP1, ARAP3, ARB2A, AREL1, ARF3, ARF4, ARF5, ARF6, ARFGAP1, ARFGAP3, ARFGEF1, ARFGEF1-DT, ARFGEF2, ARFGEF3, ARFIP1, ARFIP2, ARFRP1, ARG1, ARGLU1, ARHGAP1, ARHGAP11B-DT, ARHGAP12,
ARHGAP18, ARHGAP19, ARHGAP19-SLIT1, ARHGAP21, ARHGAP22, ARHGAP24, ARHGAP26, ARHGAP28, ARHGAP29, ARHGAP29-AS1, ARHGAP32, ARHGAP33, ARHGAP4, ARHGAP5, ARHGAP9, ARHGDIA, ARHGEF1, ARHGEF11, ARHGEF12, ARHGEF16, ARHGEF17-AS1, ARHGEF18, ARHGEF19, ARHGEF2, ARHGEF2-AS1,
ARHGEF2-AS2, ARHGEF25, ARHGEF26, ARHGEF28, ARHGEF3, ARHGEF37, ARHGEF7, ARID1A, ARID1B, ARID2, ARID3A, ARID3B, ARID4A, ARID4B, ARID5A, ARID5B, ARIH1, ARIH2, ARL1, ARL13B, ARL14EP, ARL14EPL, ARL15, ARL16, ARL2,
ARL2BP, ARL4A, ARL4D, ARL5A, ARL5AP3, ARL5B, ARL6, ARL6IP1, ARL6IP4, ARL6IP6, ARL8B, ARMC1, ARMC10, ARMC2, ARMC3, ARMC5, ARMC6, ARMC7, ARMC9, ARMCX3, ARMH1, ARMH4, ARNT, ARPC1A, ARPC1B,
ARPC2, ARPC3, ARPC4, ARPC4-TTLL3, ARPC5, ARPC5L, ARRB1, ARRB2, ARRDC1, ARRDC1-AS1, ARRDC2, ARRDC3, ARRDC4, ARSA, ARSB, ARSF, ARSK, ART4, ARV1, ARVCF, ASAH2B, ASAP1, ASB1, ASB13, ASB16,
ASB16-AS1, ASB6, ASB7, ASCC1, ASCC2, ASF1A, ASF1B, ASGR1, ASGR2, ASH1L, ASH2L, ASIC1, ASIC4, ASL, ASNS, ASNSD1, ASPDH, ASPH, ASPHD1, ASPSCR1, ASXL1, ASXL2, ATAD2, ATAD2B, ATAD3A,
ATAD3B, ATAD3C, ATAT1, ATE1, ATF1, ATF2, ATF3, ATF4, ATF5, ATF6, ATF6-DT, ATF7, ATF7-NPFF, ATF7IP2, ATG10, ATG101, ATG12, ATG14, ATG16L2, ATG2A, ATG3, ATG4B, ATG4C, ATG4D, ATG5,
ATG7, ATG9A, ATIC, ATL1, ATL2, ATM, ATMIN, ATOH8, ATOSA, ATOSB, ATOX1, ATP11A, ATP11B, ATP13A1, ATP13A3, ATP13A4, ATP1A1, ATP1A1-AS1, ATP1B2, ATP1B3, ATP23, ATP2A2, ATP2A3, ATP2B1, ATP2B1-AS1,
ATP2B4, ATP2C1, ATP5F1A, ATP5F1B, ATP5F1D, ATP5F1E, ATP5IF1, ATP5MC1, ATP5MC2, ATP5MC3, ATP5MF, ATP5MF-PTCD1, ATP5MJ, ATP5MK, ATP5PB, ATP5PD, ATP5PF, ATP5PO, ATP6AP1, ATP6AP1-DT, ATP6AP2, ATP6V0A1, ATP6V0B, ATP6V0C, ATP6V0D1,
ATP6V0E1, ATP6V1A, ATP6V1B2, ATP6V1C1, ATP6V1D, ATP6V1E2, ATP6V1G1, ATP6V1G2, ATP6V1G2-DDX39B, ATP6V1H, ATP7B, ATP8A1, ATP8A2, ATP8B3, ATP9B, ATPSCKMT, ATR, ATRAID, ATRN, ATRX, ATXN1, ATXN10, ATXN1L, ATXN2, ATXN2-AS,
ATXN2L, ATXN3, ATXN7L1, ATXN7L2, ATXN7L3, ATXN7L3B, AUNIP, AUP1, AURKA, AURKAIP1, AURKB, AUTS2, AVEN, AVIL, AVL9, AVPI1, AXDND1, AXIN2, AXL, AZI2, AZIN1, AZIN2, B2M, B3GALT1-AS1, B3GALT6,
B3GALT9, B3GAT3, B3GNT2, B3GNT8, B4GALT2, B4GALT3, B4GALT5, B4GALT7, B9D1, BABAM2, BACC1, BACE1, BAD, BAG1, BAG2, BAG3, BAG4, BAG6, BAHD1, BAIAP2, BAIAP2-DT, BAK1, BAMBI, BANF1, BANP,
BAP1, BARD1, BATF2, BATF3, BAX, BAZ1A-AS1, BAZ1B, BAZ2A, BAZ2B, BAZ2B-AS1, BBC3, BBIP1, BBLN, BBOF1, BBS1, BBS10, BBS2, BBS5, BBS7, BBS7-DT, BBX, BCAM, BCAN-AS2, BCAP29, BCAP31,
BCAR1, BCAR3, BCAS2, BCAS3, BCAT1, BCAT2, BCDIN3D, BCDIN3D-AS1, BCKDHA, BCKDHB, BCKDK, BCL10, BCL2, BCL2A1, BCL2L1, BCL2L11, BCL2L12, BCL2L13, BCL2L2, BCL2L2-PABPN1, BCL3, BCL6, BCL7C, BCL9L, BCLAF1,
BCOR, BCORL1, BCR, BCRP8, BDH1, BDH2, BDNF-AS, BDP1, BECN1, BEND3, BEND6, BEND7, BEST1, BET1L, BFAR, BFSP2-AS1, BHLHA15, BHLHE40, BHLHE40-AS1, BHLHE41, BHMT2, BICC1, BICD1, BICRA, BICRA-AS2,
BICRAL, BID, BIRC2, BIRC5, BIRC6, BISPR, BIVM, BKGD, BLCAP, BLM, BLOC1S2, BLOC1S3, BLOC1S4, BLOC1S5, BLOC1S5-TXNDC5, BLOC1S6, BLTP1, BLTP3A, BLTP3B, BLTP3B-DT, BLVRB, BMERB1, BMF, BMI1, BMP1,
BMP2K, BMP2K-DT, BMP4, BMPR1A, BMS1, BMS1P4, BMS1P4-AGAP5, BMX, BNC2, BNC2-AS1, BNIP1, BNIP2, BNIP3, BOD1, BOD1L1, BOLA1, BOLA3, BOLA3-DT, BOP1, BORCS5, BORCS7, BORCS8, BPGM, BPHL, BPNT1,
BPNT2, BPTF, BRAP, BRAT1, BRCA1, BRCA2, BRD1, BRD10, BRD2, BRD3, BRD3OS, BRD4, BRD8, BRF1, BRF2, BRI3, BRI3BP, BRICD5, BRIX1, BRK1, BROX, BRPF3, BRWD1, BRWD3, BSCL2,
BSDC1, BSG, BSN, BSN-DT, BST2, BTAF1, BTBD1, BTBD10, BTBD19, BTBD2, BTBD7, BTF3L4, BTF3P6, BTG1, BTG2, BTG2-DT, BTG3, BTK, BTNL12P, BTRC, BUB1, BUB1B, BUB3, BUD13, BUD13-DT,
BUD23, BUD31, BX284668.6, BX323046.1, BYSL, BZW1, BZW2, C10orf143, C10orf88, C10orf95-AS1, C11orf21, C11orf24, C11orf42, C11orf58, C11orf65, C11orf68, C11orf71, C11orf91, C11orf98, C12orf57, C12orf76, C14orf119, C14orf93, C15orf40, C16orf46,
C16orf95, C16orf95-DT, C17orf100, C17orf107, C17orf114, C17orf58, C17orf75, C18orf32, C18orf54, C19orf12, C19orf25, C19orf47, C19orf48P, C19orf53, C19orf67, C1D, C1GALT1, C1orf105, C1orf122, C1orf159, C1orf167, C1orf174, C1orf220, C1orf50, C1orf52,
C1orf56, C1orf74, C1QL1, C1QTNF6, C1RL, C1RL-AS1, C1S, C2, C20orf144, C20orf96, C21orf58, C21orf91, C22orf39, C22orf46P, C2CD2, C2CD2L, C2CD3, C2CD4A, C2CD4C, C2CD5, C2orf15, C2orf42, C2orf68, C2orf69, C2orf72,
C2orf76, C2orf92, C3, C3orf38, C3orf86P, C4BPA, C4orf33, C4orf36, C4orf46, C5, C5orf15, C5orf24, C5orf34, C5orf46, C5orf47, C5orf63, C6orf132, C6orf47, C6orf52, C6orf62, C7orf25, C8G, C8orf33, C8orf44, C8orf76,
C8orf82, C9, C9orf163, C9orf43, C9orf72, C9orf78, C9orf85, CA1, CA12, CA13, CA5BP1, CA8, CA9, CAB39, CAB39L, CABLES1, CABLES2, CACNA1D, CACNA2D4, CACNB1, CACNB3, CACTIN, CACUL1, CAD, CADM1,
CADM4, CADPS2, CAGE1, CALCB, CALCOCO2, CALCRL, CALD1, CALHM5, CALM1, CALM2, CALM3, CALR, CALR3, CAMK2B, CAMK2D, CAMK2G, CAMK2N1, CAMKMT, CAMP, CAMSAP1, CAMTA1, CAMTA2, CAND1, CANX, CAP1P2,
CAP2, CAPG, CAPN1, CAPN1-AS1, CAPN5, CAPN7, CAPNS1, CAPRIN1, CAPRIN2, CAPS2, CAPZA1, CAPZA2, CAPZB, CARD10, CARD16, CARD19, CARD8, CARD8-AS1, CARF, CARHSP1, CARHSP1-DT, CARM1, CARMIL2, CARMIL2P1, CARMIL3,
CARNMT1, CARS1, CARS2, CASC11, CASD1, CASK, CASKIN2, CASP1, CASP10, CASP2, CASP4, CASP8, CASP9, CASS4, CAST, CASTOR3P, CAT, CATIP-AS1, CATSPER2P1, CATSPERB, CATSPERG, CAV2-DT, CBFA2T2, CBFA2T3, CBFB,
CBL, CBLB, CBLL1, CBLN3, CBX3, CBX3P2, CBX4, CBX5, CBX7, CBX8, CBY1, CC2D1B, CCAR1, CCAR2, CCDC102B, CCDC106, CCDC112, CCDC12, CCDC121, CCDC124, CCDC125, CCDC127, CCDC13-AS1, CCDC134, CCDC137,
CCDC137P1, CCDC138, CCDC14, CCDC142, CCDC144NL, CCDC146, CCDC148, CCDC149, CCDC15, CCDC150, CCDC157, CCDC159, CCDC162P, CCDC163, CCDC171, CCDC174, CCDC18, CCDC183, CCDC191, CCDC196, CCDC25, CCDC27, CCDC28A, CCDC28A-AS1, CCDC3,
CCDC30, CCDC32, CCDC34, CCDC38, CCDC40, CCDC43, CCDC47, CCDC50, CCDC57, CCDC59, CCDC6, CCDC61, CCDC66, CCDC69, CCDC7, CCDC71, CCDC71L, CCDC80, CCDC82, CCDC83, CCDC85B, CCDC85C, CCDC86, CCDC87, CCDC88A,
CCDC88B, CCDC88C, CCDC88C-DT, CCDC9, CCDC90B, CCDC91, CCDC92B, CCDC97, CCL15, CCL16, CCL20, CCM2, CCN1, CCN2, CCNA2, CCNB1, CCNB1IP1, CCNB2, CCNC, CCND1, CCND2, CCND3, CCNDBP1, CCNE2, CCNF,
CCNG1, CCNG2, CCNH, CCNI, CCNJ, CCNK, CCNL1, CCNL2, CCNP, CCNT1, CCNT2, CCNY, CCNYL1, CCP110, CCPG1, CCR4, CCR5AS, CCRL2, CCS, CCSAP, CCSER2, CCT2, CCT3, CCT4, CCT5,
CCT6A, CCT6B, CCT6P1, CCT6P3, CCT7, CCT8, CCZ1P1, CD151, CD164, CD226, CD274, CD2AP, CD2BP2, CD300LG, CD320, CD33, CD46, CD55, CD58, CD63, CD63-AS1, CD68, CD69, CD74, CD83,
CD8A, CD99, CD99P1, CDADC1, CDAN1, CDC123, CDC14A, CDC20, CDC20-DT, CDC23, CDC25A, CDC25B, CDC25C, CDC26, CDC27, CDC34, CDC37, CDC37L1, CDC37L1-DT, CDC40, CDC42, CDC42BPA, CDC42BPB, CDC42EP1, CDC42EP2,
CDC42EP4, CDC42SE1, CDC42SE2, CDC45, CDC50A, CDC5L, CDC6, CDC7, CDCA2, CDCA3, CDCA4, CDCA5, CDCA7, CDCA8, CDCP2, CDH1, CDH11, CDH13-AS2, CDH15, CDH24, CDHR2, CDHR3, CDIP1, CDK10, CDK11A,
CDK11B, CDK12, CDK13, CDK17, CDK19, CDK2, CDK2AP1, CDK2AP2, CDK4, CDK5R1, CDK5RAP1, CDK5RAP2, CDK5RAP3, CDK6, CDK6-AS1, CDK7, CDK9, CDKAL1, CDKL1, CDKL4, CDKN1A, CDKN2AIP, CDKN2C, CDKN2D, CDKN3,
CDNF, CDON, CDR2, CDR2-DT, CDRT4, CDS1, CDS2, CDT1, CDV3, CDYL, CDYL-AS1, CEACAM16-AS1, CEBPA, CEBPA-DT, CEBPB, CEBPB-AS1, CEBPG, CEBPZ, CECR2, CELA2A, CELF1, CELF2, CELF5, CELSR1, CELSR2,
CELSR3, CEMIP, CEMIP2, CEMP1, CENATAC, CENPA, CENPB, CENPBD1P, CENPC, CENPF, CENPL, CENPM, CENPN, CENPO, CENPP, CENPQ, CENPS, CENPS-CORT, CENPT, CENPU, CENPV, CEP104, CEP128, CEP131, CEP135,
CEP162, CEP164, CEP170, CEP19, CEP192, CEP250, CEP290, CEP295, CEP350, CEP43, CEP55, CEP57, CEP63, CEP68, CEP70, CEP72, CEP76, CEP78, CEP85, CEP95, CEPT1, CERS2, CERS4, CERS5, CERS6,
CERT1, CES2, CETN2, CETN3, CETN3-AS1, CFAP119, CFAP161, CFAP184, CFAP20, CFAP210, CFAP221, CFAP251, CFAP298, CFAP298-TCP10L, CFAP36, CFAP410, CFAP418, CFAP43, CFAP52, CFAP57, CFAP65-AS1, CFAP68, CFAP74, CFAP96, CFAP97,
CFB, CFD, CFDP1, CFL1, CFLAR, CFLAR-AS1, CGGBP1, CGNL1, CHAC1, CHAC2, CHADL, CHAF1A, CHAF1B, CHAMP1, CHCHD1, CHCHD10, CHCHD2, CHCHD2P1, CHCHD4, CHCHD5, CHCHD7, CHCT1, CHD1, CHD1L, CHD2,
CHD4, CHD6, CHD7, CHD8, CHD9, CHDH, CHEK1, CHEK2, CHERP, CHIC2, CHILL1, CHKA, CHKB, CHKB-CPT1B, CHLSN, CHM, CHML, CHMP1A, CHMP1B, CHMP2A, CHMP3, CHMP4A, CHMP4B, CHMP4C, CHMP5,
CHMP6, CHMP7, CHN1, CHN2, CHP1, CHPF, CHPT1, CHRAC1, CHRD, CHST10, CHST11, CHST12, CHST13, CHST14, CHST15, CHSY1, CHTF8, CHTOP, CIAO1, CIAO2A, CIAO2B, CIAPIN1, CIB1, CIB2, CIBAR2,
CIC, CIDEB, CIDECP1, CIITA, CILP, CIMAP1B, CIMIP2C, CIMIP6, CINP, CIPC, CIRBP, CIRBP-AS1, CISD1, CISD2, CISD3, CISH, CIT, CITED2, CITED4, CIZ1, CKAP2, CKAP2-DT, CKAP4, CKB, CKMT2-AS1,
CKS1B, CKS2, CLASP1, CLASP2, CLASRP, CLBA1, CLCA4, CLCC1, CLCF1, CLCN2, CLCN3, CLCN4, CLCN6, CLDN1, CLDN12, CLDN14, CLDN14-AS1, CLDN16, CLDN19, CLDN6, CLDN7, CLDND1, CLDND2, CLEC14A, CLEC16A,
CLEC2B, CLEC2D, CLEC4G, CLGN, CLHC1, CLIC1, CLIC2, CLIC4, CLINT1, CLIP1, CLIP2, CLK1, CLK2, CLK3, CLK4, CLN5, CLN6, CLN8, CLN8-AS1, CLNS1A, CLP1, CLPB, CLPP, CLPX, CLSPN,
CLTA, CLTC, CLTCL1, CLU, CLVS1, CMAS, CMC2, CMIP, CMPK2, CMTM6, CMTM7, CMTR1, CNBP, CNDP2, CNEP1R1, CNGA4, CNIH2, CNIH3, CNKSR3, CNN2, CNN3, CNNM3, CNOT1, CNOT12, CNOT4,
CNOT6, CNOT6L, CNOT7, CNOT8, CNOT9, CNP, CNPPD1, CNPY2, CNST, CNTD1, CNTNAP2, CNTRL, COA1, COA3, COA5, COA6-AS1, COA7, COASY, COCH, COG1, COG2, COG3, COG4, COG5, COG6,
COG7, COG8, COIL, COL12A1, COL14A1, COL16A1, COL18A1-AS2, COL1A1, COL4A2, COL6A4P1, COL9A2, COL9A3, COLEC11, COLGALT1, COMMD1, COMMD10, COMMD2, COMMD4, COMMD5, COMMD6, COMMD9, COMT, COP1, COPA, COPB1,
COPG2, COPRS, COPS2, COPS4, COPS5, COPS6, COPS7A, COPS7B, COPS8, COPS8-DT, COPZ1, COQ10B, COQ2, COQ3, COQ4, COQ5, COQ6, COQ7, COQ7-DT, COQ9, CORO1B, CORO1C, CORO2A, CORO7, COTL1,
COX11, COX14, COX15, COX16, COX18, COX19, COX20, COX4I1, COX5A, COX6A1, COX6B1, COX6CP5, COX6CP7, COX7A2, COX7A2L, COX7C, COX8A, COXFA4, CP, CPAP, CPB2, CPB2-AS1, CPD, CPE, CPEB2,
CPEB2-DT, CPEB4, CPED1, CPLANE2, CPLX2, CPNE1, CPNE3, CPNE4, CPNE5, CPOX, CPPED1, CPQ, CPS1, CPSF1, CPSF2, CPSF3, CPSF4, CPSF4L, CPSF6, CPT1A, CPT2, CPTP, CPXM1, CRADD, CRAMP1,
CRAT, CRB1, CRBN, CRCP, CREB1, CREB3, CREB5, CREBBP, CREBL2, CREBRF, CREBZF, CRELD1, CRIM1, CRIM1-DT, CRIP1, CRIPT, CRISP1, CRISPLD1, CRISPLD2, CRKL, CRLF3, CRLS1, CROCCP2, CROCCP3, CROT,
CRPPA-AS1, CRTAP, CRTC1, CRTC3, CRY2, CRYAB, CRYBG1, CRYM, CRYZL1, CRYZL2P-SEC16B, CS, CSAD, CSDE1, CSE1L-DT, CSF1R, CSF3, CSF3R, CSGALNACT1, CSGALNACT2, CSGALNACT2-DT, CSK, CSKMT, CSMD1, CSNK1A1, CSNK1D,
CSNK1E, CSNK1G1, CSNK1G3, CSNK2A1, CSNK2B, CSPP1, CSRNP1, CSRNP2, CST3, CSTB, CSTF1, CSTF2T, CSTF3, CSTF3-DT, CSTPP1, CT66, CT70, CTBP1-DT, CTBS, CTC1, CTCF, CTCFL, CTDNEP1, CTDP1, CTDSP1,
CTDSPL2, CTF1, CTH, CTHRC1, CTIF, CTNNA1, CTNNA1-AS1, CTNNA2, CTNNA3, CTNNAL1, CTNNB1, CTNNBIP1, CTNND1, CTNS, CTPS1, CTR9, CTSA, CTSB, CTSC, CTSD, CTSH, CTSO, CTSS, CTSV, CTSZ,
CTTN, CTTNBP2, CTTNBP2NL, CTU1, CTU2, CTXN1, CUEDC1, CUL2, CUL3, CUL4A, CUL4B, CUL5, CUL7, CUL9, CUTA, CUTC, CUX1, CWC15, CWC22, CWC25, CWC27, CX3CL1, CXADR, CXCL16, CXCL2,
CXCL3, CXCL8, CXXC1, CXXC1P1, CXXC5, CXXC5-AS1, CYB561A3, CYB561D1, CYB561D2, CYB5A, CYB5B, CYB5D1, CYB5D2, CYB5R3, CYB5R4, CYB5R5, CYC1, CYCS, CYGB, CYLD, CYP19A1, CYP20A1, CYP24A1, CYP27A1, CYP27B1,
CYP2E1, CYP2W1, CYP3A43, CYP3A5, CYP4F12, CYP4F2, CYP4F3, CYP51A1, CYP51A1-AS1, CYREN, CYRIB, CYSTM1, CYTH1, CYTH2, CYTH3, CZIB, CZIB-DT, D2HGDH, DAAM1, DAB2, DAD1, DAGLA, DAGLB, DALRD3, DANCR,
DAP, DAP-DT, DAPK1, DAPK3, DARS1, DARS1-AS1, DARS2, DAXX, DAZAP1, DAZAP2, DBF4, DBF4B, DBI, DBN1, DBNDD1, DBNL, DBP, DBR1, DBT, DCAF11, DCAF13, DCAF15, DCAF16, DCAF17, DCAF5,
DCAF6, DCAF7, DCAF8, DCAKD, DCBLD2, DCDC1, DCK, DCLRE1A, DCLRE1B, DCLRE1C, DCP1A, DCP2, DCPH1, DCTD, DCTN1, DCTN2, DCTN5, DCTN6-DT, DCTPP1, DCUN1D1, DCUN1D3, DCUN1D4, DCUN1D5, DCXR, DCXR-DT,
DDAH2, DDB1, DDHD1, DDHD1-DT, DDHD2, DDI2, DDIAS, DDIT3, DDIT4, DDIT4-AS1, DDN-AS1, DDOST, DDR1, DDR2, DDRGK1, DDX1, DDX10, DDX11, DDX11-AS1, DDX11L10, DDX17, DDX18, DDX19A, DDX19A-DT, DDX19B,
DDX20, DDX21, DDX23, DDX25, DDX27, DDX39A, DDX39B, DDX39B-AS1, DDX3X, DDX3Y, DDX42, DDX46, DDX47, DDX5, DDX50, DDX51, DDX52, DDX55, DDX56, DDX59-AS1, DDX6, DDX60L, DEAF1, DECR1, DECR2,
DEDD2, DEF8, DEFB1, DEGS1, DELE1, DENND10, DENND11, DENND1B, DENND1C, DENND2B, DENND3, DENND3-AS1, DENND4B, DENND5A, DENND5B, DENND5B-AS1, DENND6A-DT, DENND6B, DENR, DEPDC1, DEPDC1B, DEPDC5, DEPDC7, DEPP1, DERA,
DERL2, DESI1, DESI2, DET1, DEXI, DGAT1, DGCR2, DGCR6L, DGCR8, DGKA, DGKD, DGKE, DGKZ, DGLUCY, DGUOK, DGUOK-AS1, DHCR24, DHCR7, DHCR7-DT, DHFR, DHODH, DHPS, DHRS11, DHRS12, DHRS13,
DHRS2, DHRS3, DHRS4-AS1, DHRS4L2, DHRS7, DHRS7B, DHTKD1, DHX15, DHX30, DHX33, DHX34, DHX35, DHX36, DHX37, DHX57, DHX8, DHX9, DIABLO, DIAPH1, DIAPH3, DICER1, DIDO1, DIMT1, DIO1, DIP2A,
DIP2B, DIP2C-AS1, DIS3L, DIS3L-AS1, DIS3L2, DISP3, DIXDC1, DKC1, DKK1, DKK2, DLAT, DLC1, DLEU2, DLG1, DLG2, DLG3, DLG5, DLGAP1-AS3, DLGAP1-AS6, DLGAP4, DLGAP4-AS1, DLL1, DLST, DLX1, DLX4,
DLX6, DMAC2, DMAC2L, DMAP1, DMBX1, DMC1, DMD, DMGDH, DMTF1, DMTF1-AS1, DMTN, DMWD, DMXL1, DMXL2, DNA2, DNAAF10, DNAAF11, DNAAF3, DNAAF3-AS1, DNAAF5, DNAH11, DNAH14, DNAH2, DNAI1, DNAI4,
DNAI7, DNAJA1, DNAJA2, DNAJA2-DT, DNAJA3, DNAJB1, DNAJB11, DNAJB12, DNAJB2, DNAJB4, DNAJB9, DNAJC1, DNAJC10, DNAJC11, DNAJC14, DNAJC16, DNAJC19, DNAJC2, DNAJC21, DNAJC24, DNAJC25, DNAJC25-GNG10, DNAJC27, DNAJC27-AS1, DNAJC28,
DNAJC3, DNAJC3-DT, DNAJC30, DNAJC4, DNAJC5, DNAJC6, DNAJC7, DNAJC8, DNAJC9-AS1, DNASE1, DNASE2B, DNHD1, DNLZ, DNM1, DNM1L, DNM2, DNMT1, DNMT3A, DNMT3B, DNPEP, DNPEP-AS1, DNPH1, DNTTIP1, DNTTIP2, DOC2B,
DOCK11, DOCK2, DOCK5, DOCK6, DOCK7, DOCK8, DOHH, DOK3, DOK4, DOLK, DOLPP1, DONSON, DORIP1, DPAGT1, DPF2, DPH5, DPH5-DT, DPH6, DPH6-DT, DPH7, DPM1, DPM2, DPM3, DPP4, DPP8,
DPP9, DPY19L1, DPY19L2P3, DPY19L3, DPY19L3-DT, DPY19L4, DPY30, DPYD, DPYS, DPYSL2, DQX1, DR1, DRAM1, DRAM2, DRAP1, DRC10, DRC12, DRC2, DRC3, DRC4, DRC8, DRC9, DRG1, DRG2, DSC2,
DSE, DSEL-AS1, DSN1, DSP, DSP-AS1, DST, DSTYK, DTD2, DTL, DTNA, DTNB, DTWD1, DTX3L, DTX4, DTYMK, DUS1L, DUS2, DUS3L, DUS4L, DUSP1, DUSP10, DUSP11, DUSP12, DUSP16, DUSP19,
DUSP21, DUSP23, DUSP28, DUSP6, DUSP8, DUSP9, DUT, DVL1, DVL2, DVL3, DXO, DYM, DYNC1H1, DYNC1LI1, DYNC2H1, DYNC2I1, DYNC2I2, DYNLL1, DYNLL2, DYNLL2-DT, DYNLRB1, DYNLT2, DYNLT2B, DYRK1A, DYRK2,
DYSF, DZANK1, DZIP1, E2F1, E2F2, E2F3, E2F5, E2F8, E4F1, EAF1, EAF2, EAPP, EARS2, EBAG9, EBF4, EBLN1, EBLN3P, EBNA1BP2, EBP, EBPL, ECD, ECE1, ECE2, ECH1, ECHDC1,
ECHDC2, ECI1, ECPAS, ECSIT, EDC4, EDEM1, EDEM2, EDRF1, EDRF1-DT, EEA1, EED, EEF1A1, EEF1A1P23, EEF1AKMT1, EEF1AKMT2, EEF1AKMT3, EEF1B2, EEF1D, EEF1E1, EEF2, EEF2KMT, EEFSEC, EEIG1, EEIG2, EFCAB11,
EFCAB12, EFCAB13, EFCAB7, EFEMP2, EFHB, EFHC1, EFHD1, EFL1, EFNA1, EFNA3, EFNB1, EFNB2, EFR3A, EFR3B, EGFL7, EGLN2, EGLN3, EGOT, EGR1, EHBP1, EHBP1L1, EHD1, EHD2, EHF, EHHADH,
EHMT1, EI24, EID1, EID2B, EIF1, EIF1AD, EIF1AX, EIF2A, EIF2AK1, EIF2AK3, EIF2AK3-DT, EIF2AK4, EIF2B1, EIF2B3, EIF2D, EIF2S1, EIF2S2, EIF2S3, EIF3A, EIF3B, EIF3D, EIF3E, EIF3F, EIF3H, EIF3I,
EIF3J, EIF3J-DT, EIF3K, EIF3L, EIF3M, EIF4A1, EIF4A2, EIF4A3, EIF4B, EIF4E, EIF4E2, EIF4EBP2, EIF4ENIF1, EIF4G2, EIF4G3, EIF4H, EIF5, EIF5A, EIF5A2, EIF5B, EIF6, EIPR1, ELAC1, ELAC2, ELAVL1,
ELF1, ELF2, ELF3, ELK3, ELK4, ELL, ELL2, ELL3, ELMO2, ELMOD2, ELMOD3, ELOA, ELOA-AS1, ELOB, ELOC, ELOF1, ELOVL1, ELOVL2, ELOVL2-AS1, ELOVL5, ELOVL6, ELP1, ELP2, ELP3, ELP4,
ELP5, ELP6, EMC1, EMC1-AS1, EMC3, EMC4, EMC6, EMC7, EMC8, EMC9, EMD, EME1, EME2, EMG1, EMG1-1, EMILIN2, EML2, EML3, EML4, EMP2, EMP3, EMSY, EMSY-DT, EMX1, EN1,
ENC1, ENDOD1, ENDOG, ENDOV, ENGASE, ENKUR, ENO1, ENO1-AS1, ENO3, ENO4, ENOSF1, ENPP1, ENPP3, ENSA, ENSG00000004866, ENSG00000063587, ENSG00000064489, ENSG00000105793, ENSG00000106540, ENSG00000111850, ENSG00000115239, ENSG00000116957, ENSG00000119812, ENSG00000120709, ENSG00000124224,
ENSG00000124593, ENSG00000126861, ENSG00000133961, ENSG00000136315, ENSG00000139323, ENSG00000141858, ENSG00000141979, ENSG00000144455, ENSG00000144785, ENSG00000145391, ENSG00000145979, ENSG00000146147, ENSG00000150526, ENSG00000151327, ENSG00000152926, ENSG00000158169, ENSG00000158747, ENSG00000159216, ENSG00000163156, ENSG00000163602, ENSG00000164053, ENSG00000164616, ENSG00000165121, ENSG00000166848, ENSG00000167774

Factor: CEBPD (CCAAT enhancer binding protein delta)
